# Kidney-L1-Fibroblast

Organism: Homo sapiens
Source: Enrichr library Azimuth 2023
Set type: marker genes of a cell type
Resource: https://azimuth.hubmapconsortium.org/

Genes (9):
- ATRNL1 (attractin like 1)
- C7 (complement C7)
- CDH11 (cadherin 11)
- MOXD1 (monooxygenase DBH like 1)
- NID1 (nidogen 1)
- PLA2G4A (phospholipase A2 group IVA)
- PLCXD3 (phosphatidylinositol specific phospholipase C X domain containing 3)
- SPON1 (spondin 1)
- SVEP1 (sushi, von Willebrand factor type A, EGF and pentraxin domain containing 1)
